Organism: Caenorhabditis elegans
Source: Alliance of Genome Resources disease annotations
Evidence codes: IEA electronic annotation

Associated genes (11):
- ugt-39 (glucuronosyltransferase): implicated via orthology, IEA based on UGT1A7 (Hsa)
- cah-5 (Putative carbonic anhydrase 5): implicated via orthology, IEA based on CA2 (Hsa)
- ugt-61 (UDP-glucuronosyltransferase): implicated via orthology, IEA based on UGT1A7 (Hsa)
- ugt-41 (glucuronosyltransferase): implicated via orthology, IEA based on UGT1A7 (Hsa)
- cah-6 (Carbonic anhydrase): implicated via orthology, IEA based on CA2 (Hsa)
- ugt-37 (glucuronosyltransferase): implicated via orthology, IEA based on UGT1A7 (Hsa)
- ugt-52 (glucuronosyltransferase): implicated via orthology, IEA based on UGT1A7 (Hsa)
- ugt-42 (glucuronosyltransferase): implicated via orthology, IEA based on UGT1A7 (Hsa)
- ugt-40 (glucuronosyltransferase): implicated via orthology, IEA based on UGT1A7 (Hsa)
- ugt-62 (UDP-glucuronosyltransferase): implicated via orthology, IEA based on UGT1A7 (Hsa)
- cah-3 (Putative carbonic anhydrase 3): implicated via orthology, IEA based on CA2 (Hsa)

Disease: alcoholic pancreatitis
Acute or chronic INFLAMMATION of the PANCREAS due to excessive ALCOHOL DRINKING. Alcoholic pancreatitis usually presents as an acute episode but it is a chronic progressive disease in alcoholics.
Identifier: DOID:4988
Parent terms: is a pancreatitis; is a Alcohol-Related Disorders
